small molecule binding (GO:0036094)
Rattus norvegicus, miEAA, GO Annotations indirect mature

microRNAs (2):
- rno-let-7d-5p
- rno-miR-122-5p
